Gene list: HP_NECK_PAIN
Species: Homo sapiens
Database: MSigDB 2026.2.Hs, Human Phenotype Ontology
Description: Neck pain. An unpleasant sensation characterized by physical discomfort (such as pricking, throbbing, or aching) localized to the neck. [https://orcid.org/0000-0002-0003-6754]
Exact source: HP:0030833

Members (9):
- LRP6 (LDL receptor related protein 6)
- GDF6 (growth differentiation factor 6)
- RASA1 (RAS p21 protein activator 1)
- DKK1 (dickkopf Wnt signaling pathway inhibitor 1)
- HMBS (hydroxymethylbilane synthase)
- GDF3 (growth differentiation factor 3)
- MEOX1 (mesenchyme homeobox 1)
- HTRA1 (HtrA serine peptidase 1)
- TONSL (tonsoku like, DNA repair protein)
